ferric-hydroxamate import into cell
Escherichia coli K-12, Gene Ontology annotations

A process in which ferric-hydroxamate, the iron-bound form of the iron chelator hydroxamate, is transported into the cell by specific cell surface receptors.

Identifier: GO:0015687
Parent terms: is a siderophore-iron import into cell
Child terms with annotated genes: ferrichrome import into cell (1)
Aspect: biological process
Evidence codes: EXP inferred from experiment; IBA biological aspect of ancestor; IMP mutant phenotype

Genes annotated directly (4):
- fhuB (Fe(3(+)) hydroxamate ABC transporter membrane subunit): acts upstream of or within, EXP PMID:9613584
- fhuC (Fe(3(+)) hydroxamate ABC transporter ATP binding subunit): acts upstream of or within, EXP PMID:9613584 | involved in, IBA
- fhuD (Fe(3(+)) hydroxamate ABC transporter periplasmic binding protein): acts upstream of or within, EXP PMID:9613584 | involved in, IBA
- fhuE (ferric coprogen/ferric rhodotorulic acid outer membrane transporter): involved in, IMP PMID:31098021

Further genes annotated to more specific terms (1):
- exbB (Ton complex subunit ExbB)
